Organism: Homo sapiens
Source: Harmonizome dataset HPO Gene-Disease Associations
Set type: phenotype
Association: gene-phenotype associations by mapping disease genes to disease phenotypes
Measurement: association by data aggregation

Genes (410):
SUMF1, SMC1A, NMNAT1, NOD2, B9D2, TFAP2A, LIMK1, RPGRIP1L, FBN1, FLNB, TBCE, CFAP418, LCA5, KDM6A, ABCA1, GRIP1, ST14, LBR, STS, LCAT, COL9A3, RAD51C, RAI1, TULP1, UBE3B,
FANCC, ANKRD11, PEX5, SLC7A14, GTF2IRD1, SEMA4A, RAD21, EBP, CHMP1A, RPE65, PDGFRB, FOXL2, ARSB, MEFV, FGD1, MAK, TBX15, C4A, PITX3, FANCB, GBA1, RPGRIP1, RAX, APOB, POMGNT1,
RBP4, SETBP1, BBS4, EYS, LETM1, SMC3, CNGA1, TOPORS, COL4A1, BEST1, SLC4A11, OCLN, ATOH7, ELP4, CTSA, TACSTD2, SALL1, STAT4, RECQL4, CREBBP, BBS7, NHS, ABCD3, PRCD, GJB2,
POMGNT2, GORAB, RDH12, LARGE1, UROS, BBS9, COL8A2, RP2, OTX2, CDHR1, FANCA, RFC2, LTBP2, SLC38A8, OPN1LW, FANCL, RBP3, FGF3, BBS5, TRIM37, EPHX2, MMP14, RP1, ALDH3A2, FAM111A,
APOA1, OFD1, LZTFL1, TGFBI, COL18A1, SPATA7, NDP, HSPG2, ALOXE3, PAX6, HDAC9, PEX19, SLC25A4, CRB1, ZNF513, CRYGC, SLC16A12, PIEZO2, KCNV2, TRPV3, ERCC8, B3GNT1, LRAT, FGF10, PDE6B,
SNRNP200, ESCO2, ROM1, FOXC1, BBS12, BBS2, NAGA, TYR, ELN, IMPDH1, MBD5, FUCA1, KMT2D, TBL2, ZNF469, AIRE, GJB4, HMGB3, FANCE, TINF2, BAZ1B, PRPF31, SLC4A4, GPR143, CLRN1,
CRYAA, IL12RB2, TMEM216, MPV17, MERTK, UBIAD1, DCN, CLIP2, TBC1D20, COL11A1, AGK, FLII, BMP4, PRSS56, BUB3, PRPF3, BRCA2, CYP4V2, NLRP1, RAB3GAP1, PRPF4, CACNA1F, DDB2, NAA10, USH2A,
FANCG, OCRL, TMEM231, PEX3, HCCS, PALB2, KCNJ13, POMK, CRYGD, B9D1, ERCC4, RPGR, PEX1, GJB3, GNPTAB, PIGL, PORCN, PROM1, GNPTG, PDGFB, CLDN16, FREM2, SLX4, PIK3R1, ADAMTSL4,
ATP7B, CTNS, B3GALNT2, ACTB, HMX1, PXDN, PLCG2, TBX1, VSX1, GUSB, JAG1, KIZ, CERS3, LDLR, KERA, GNAQ, DRD5, FOXC2, SAT1, PAPSS2, RAB18, FANCF, COL4A4, ARL6, BRIP1,
BCOR, ALOX12B, NIPAL4, ADAMTS18, ERCC2, FAM161A, SLC39A4, KRT3, NEK2, FSCN2, POMT2, KLHL7, TNXB, COL3A1, KRT6B, CEP57, TAT, IL10, MBTPS2, KRT6A, PEX2, MMP2, BUB1, GUCY2D, ANK1,
PRDM5, OSMR, FIG4, GLA, TP63, RP9, WDPCP, AKT1, ELP1, LIFR, RHO, RAB23, GDF6, CRYBB2, IQCB1, XPA, SOX2, MT-TS2, SALL4, NSD2, SLC20A2, CHST14, GALNS, MAF, TGM1,
RGR, ZEB1, DNAI1, CNGB1, RLBP1, ERCC6, NELFA, BUB1B, FKRP, IFT27, HARS1, ABCA4, MCOLN1, CRX, GJA8, PRPF8, GLB1, SMARCAL1, PEX13, SPINT2, MKS1, FERMT1, FGFR2, FOXE3, BBS10,
ARL2BP, TRIM32, FANCD2, GSN, COL4A5, CRYBA4, KRT12, CC2D2A, ASAH1, TENM3, MIR184, KRAS, RXYLT1, FANCM, PEX16, IDUA, PDE6G, CEP290, PRPH2, PCYT1A, GTF2I, KIFBP, NTRK1, PIKFYVE, PNPLA1,
ACTG1, TMEM67, NR2E3, RD3, RIPK4, MKKS, TLR4, PYCR1, KRT16, TEAD1, PEX6, HDAC8, IKBKG, HLA-B, PEX12, CRPPA, CERKL, FKTN, WNT3, FRAS1, ABCA12, GUCA1B, PTEN, COL4A3, CTDP1,
DHDDS, POMT1, PRPF6, DST, DHCR7, IL23R, PLOD1, FANCI, CA4, GJA1, TBC1D7, OPN1MW, PITX2, ALDH18A1, HRAS, LAMA3, IMPG2, PDE6A, PEX10, CYP1B1, RAB3GAP2, COL9A2, XPC, NEU1, SAG,
TBX22, GJB6, PLEC, FGFR3, ANTXR1, LMX1B, MMP1, CHRDL1, TRAPPC2, TTC8, CHST6, SC5D, COL7A1, SLC2A10, BBS1, COX7B, YAP1, COL9A1, NF2, NRL, TUB, TCF4, CRYBB1, PEX26, AIPL1,
POLH, B3GLCT, IDH3B, PEX14, TCTN2, TGFB2, PEX11B, NIPBL, PCARE, KRT17

Gene list: abnormality of the cornea
Any abnormality of the cornea, which is the transparent tissue at the front of the eye that covers the iris, pupil, and anterior chamber. (Human Phenotype Ontology, HP_0000481)
Link: http://compbio.charite.de/hpoweb/showterm?id=HP:0000481
